Organism: Homo sapiens
Source: Harmonizome dataset PFOCR Pathway Figure Associations 2024
Set type: pathway
Association: protein-pathway associations extracted from figures in published literature
Measurement: association by literature curation

Genes (21):
PLG, FLNC, NRCAM, LAMA1, TIMP3, GPI, MMP3, EVL, FBN2, NTNG1, GPNMB, C3, SPARC, HAPLN1, IGFBP3, PLAU, CTNNB1, CD109, VTN, TIMP2, RET

Gene set: PMC3077819__F2
Widespread extracellular matrix (ECM) pathway silencing by DNA hypermethylation in colon cancer (Pathway Figure Optical Character Recognition, )
Study: PMC3077819
Link: https://pfocr.wikipathways.org/figures/PMC3077819__F2.html
